# mitochondrial inner membrane fusion

Organism: Canis lupus familiaris
Source: Gene Ontology annotations
Aspect: biological process
Evidence codes: IEA electronic annotation

The membrane organization process that joins two mitochondrial inner membranes to form a single membrane.

Genes annotated directly (1):
- MIMS1 (mitochondrial inner membrane scaffold 1): involved in, IEA

Identifier: GO:1990627
Synonyms: mitochondrion inner membrane fusion
Parent terms: is a inner mitochondrial membrane organization; part of mitochondrial fusion
